Organism: Rattus norvegicus
Source: Rat Genome Database disease ontology annotations
Evidence codes: ISO sequence orthology

Genes annotated directly (1):
- Kcna2 (potassium voltage-gated channel subfamily A member 2): ISO from OMIM; ISO from ClinVar PMID:15694325

Disease: developmental and epileptic encephalopathy 32
A developmental and epileptic encephalopathy characterized by seizure onset between 5 and 17 months of age resulting in residual neurologic deficits; in some patients seizures may remit or respond to drug treatment, and that has material basis in heterozygous mutation in the KCNA2 gene on chromosome 1p13.
Identifier: DOID:0080416
Synonyms: DEE32; early infantile epileptic encephalopathy 32; EIEE32; KCNA2-related condition; KCNA2-related disorder
Parent terms: is a early infantile epileptic encephalopathy; is a autosomal dominant disease; is a developmental and epileptic encephalopathy
